Set: plagl1
Organism: Homo sapiens
Source: Harmonizome dataset GeneRIF Biological Term Annotations
Set type: biological term
Association: gene-biological term associations from literature-supported statements describing functions of genes
Measurement: association by literature curation
pleiomorphic adenoma gene-like 1. This gene encodes a C2H2 zinc finger protein with transactivation and DNA-binding activities. It has been shown to have anti-proliferative properties, and thus thought to function as a tumor suppressor. In addition, overexpression of this gene during fetal development is believed to underlie the rare disorder, transient neonatal diabetes mellitus (TNDM). This gene is imprinted, with preferential expression of the paternal allele in many tissues, however, biallelic expression has been noted in peripheral blood leucocytes. A recent study reports that tissue-specific imprinting results from variable utilization of monoallelic and biallelic promoters. Many transcript variants differing in the 5' UTR and encoding two different isoforms, have been found for this gene. [provided by RefSeq, Oct 2010] (NCBI Entrez Gene Database, 5325)

Genes (9):
ABCC6, CDKN1C, DLK1, H19, KCNQ1OT1, L1TD1, MEG3, MEST, PLAGL1
